Set: plasticity
Species: Homo sapiens
Database: Harmonizome dataset GeneRIF Biological Term Annotations
Set type: biological term
Association: gene-biological term associations from literature-supported statements describing functions of genes
Measurement: association by literature curation

Genes (201):
IGF2, ARHGEF1, CHRNA7, MTOR, TP63, EPX, ID2, GSK3B, NANOGP8, EGF, TPH1, CSK, MIR132, G3BP1, FOXA1, PDIA2, TPPP, RYR3, MTHFR, LARP7, DRD4, CALY, GHSR, PARP1, ABCC2,
MET, ADRB2, SNAP25, CHST3, NGF, NEDD9, TARDBP, MECP2, KALRN, SNTB2, LMNA, RHOA, SYN1, KRAS, BTAF1, RTN3, MASP1, ZNRF1, LMNB1, OGG1, RDX, CASP3, RTN4, MEN1, PIK3CA,
BRCA2, GRHL1, WWC1, CDH2, CAMK2A, GLI2, GRIN2B, CD34, PEX5L, MASP2, SCRIB, ISCA2, SLC6A4, DCLK1, DLG4, AHR, HMGA1, REM2, POU5F1, PTPRS, DOT1L, VSNL1, SOD1, CAV1, ISCA1,
CAPN2, BMP7, SRC, MMP3, CNGA1, B2M, DNMT3A, IGF1R, EIF2S1, AHSP, GRN, DYRK1A, ITGA3, RN7SK, RTN4RL2, PSEN1, CDK5R1, RANBP9, DRD2, DSTN, HTR2C, TNC, PPARG, HBEGF, BDNF,
ZNRF2, APP, BLMH, DMD, ARID3A, UTS2, NECTIN1, DNMT1, GPR85, HTR2A, HABP4, CTNNB1, MTUS2, PPP2R2C, AQP4, F2R, IL5, RNF216, CREM, CCS, GRIA1, KCNA4, ORC3, MITF, MAOA,
NRG1, EPHB3, ADAM12, FGF2, MAPK3, ARHGAP32, EGFR, NRTN, GRIA3, DBN1, GP1BA, IL17A, PALS1, SNCA, PDPK1, NCAM1, NTRK2, STX4, RET, CBX1, PCDH11X, DLG3, MARCKSP1, COL17A1, PRNP,
ENG, CDKL5, PROM1, NFASC, HSPA9, DISC1, ADCY8, IGF1, PAK5, ZEB1, AKT2, APOE, GH1, MIR137, FOXP2, ITM2B, CDH5, EMD, DPYSL2, PPP2CA, ANGPT1, F9, KLRD1, AKT1, FKBP1A,
GRIN3A, NANOG, FGF1, QKI, RELN, KAT2B, ICA1, CXCL10, F2, ZEB2, MAPK1, TP53, HOPX, MAPRE1, TGFB1, PICK1, PAK3, COMT, MIR146A, PLA2G4C, FMR1, GRIN1, CAPRIN1, GRIA2, ZC4H2,
RPSA
